Organism: Mus musculus
Source: miEAA, miRPathDB GO Biological process mature

microRNAs (5):
mmu-miR-1936, mmu-miR-151-5p, mmu-miR-5110, mmu-miR-3074-2-3p, mmu-miR-697

microRNA set: intrinsic apoptotic signaling pathway in response to oxidative stress
